Organism: Homo sapiens
Source: Harmonizome dataset DisGeNET Gene-Phenotype Associations
Set type: phenotype
Association: gene-phenotype associations curated from genetic association studies
Measurement: genetic association by data aggregation from genome-wide association and other genetic association studies

Genes (19):
APC ARHGAP31 ATP6V1B2 BCR COL7A1 CRKL DLL4 DOCK6 EOGT KCNH1 LRP4 MAPK1 MMP1 NOG NOTCH1 PORCN RBPJ ROR2 TBC1D24

Gene list: Absent Fingernail
Absence of a fingernail. (Human Phenotype Ontology, HP_0001817)
Link: https://www.disgenet.org/browser/0/1/0/C1844554
